Compound: CPI-1612
Species: Homo sapiens
Database: Probes & Drugs

Targets (8):
- CREBBP (CREB binding lysine acetyltransferase): inhibitor; biochemical pActivity 8.54
- CYP2B6 (cytochrome P450 family 2 subfamily B member 6): biochemical pActivity 5.09
- CYP2C19 (cytochrome P450 family 2 subfamily C member 19): biochemical pActivity 5.57
- CYP2C8 (cytochrome P450 family 2 subfamily C member 8): biochemical pActivity 5.72
- CYP2C9 (cytochrome P450 family 2 subfamily C member 9): biochemical pActivity 5.18
- CYP2D6 (cytochrome P450 family 2 subfamily D member 6 (gene/pseudogene)): biochemical pActivity 4.47
- EP300 (EP300 lysine acetyltransferase): inhibitor; biochemical pActivity 9.3; cellular pActivity 7.85
- KCNH2 (potassium voltage-gated channel subfamily H member 2): biochemical pActivity 4.98
